Gene group: Cgas-like receptors (CGLR)
Species: Drosophila melanogaster
Database: FlyBase gene groups
Identifier: FBgg0001750
Parent terms: subgroup of Nucleotidyltransferases (NUTF)

Members (2):
- cGlr1 (cGAS-like receptor 1)
- cGlr2 (cGAS-like receptor 2)
